Organism: Homo sapiens
Source: Probes & Drugs

Targets (8):
- PLA2G1B (phospholipase A2 group IB): biochemical pActivity 4.87
- ATG4B (autophagy related 4B cysteine peptidase): biochemical pActivity 4.74
- MAPT (microtubule associated protein tau): biochemical pActivity 4.55
- LMNA (lamin A/C): biochemical pActivity 5.0
- FBXO3 (F-box protein 3): biochemical pActivity 4.8
- ALOX15 (arachidonate 15-lipoxygenase): biochemical pActivity 4.5
- NPSR1 (neuropeptide S receptor 1): biochemical pActivity 4.9
- MAPK1 (mitogen-activated protein kinase 1): biochemical pActivity 4.7

Compound: WAY-334994
